Organism: Danio rerio
Source: FishEnrichr
Each entry lists genes linked to the term through PubMed papers that mention both.

## peripheral nervous system myelin maintenance
Genes: kifbp, mtor, cldnk, adgrg6, fbxw7

## periventricular nucleus
Genes: kiss1, npy, anos1a, anos1b, cdh6, pcdh19, pcdh17, kiss2

## pharyngeal arch
Genes: itga8, ptk2ab, 192346, nkx2-5, cyp26b1, fras1

## pharyngeal arch 5
Genes: dre-mir-462, dre-mir-731, itga8, hdac1, fgf3, fras1, myf5, nkx2-5

## pharyngeal arch 5 skeleton
Genes: itga8, nfixa, hdac1, fgf3, fras1, myf5

## pharyngeal arch 7 skeleton
Genes: tfap2a, pitx2, nkx3-2, pth1a, gcm2, hand2

## pharyngeal pouch 3
Genes: itga8, fgf8a, fgf3, rag1, gcm2, fras1, pax8, foxi1

## pharyngeal system development
Genes: sost, fgfr1a, cyp26b1, fgf24, fgf20a, mustn1a, mustn1b, gas7a

## phosphate ion homeostasis
Genes: pth4, panx1a, entpd1, entpd5a, enpp1, slc34a2a

## phosphatidylinositol 3-kinase signaling
Genes: gsk3ba, gnb1a, mapk1, egfra, mapk3, kitlga, igf1

## photoreceptor cell morphogenesis
Genes: arl13b, six7, slc1a2b, dzank1, kif7, kif17, ninl, ahi1

## pigmented epithelial cell
Genes: sox10, mitfa, tfec, vps11, lama1, slc24a5

## pineal gland development
Genes: rxfp3.2b, 192346, pitx2, sox2, msi2b, unc119a1, med12, bsx

## platelet formation
Genes: vegfaa, ren, pdgfrb, pdgfra

## polster
Genes: mmp15b, tbx16, snai1a, mmp15a, foxe3, klf17, bhlha15, snai1b

## positive regulation of Wnt signaling pathway
Genes: ptk7b, wnt5b, fzd2, six7, six3a, ctnnb2, lypd6, amotl2a

## positive regulation of apoptotic process
Genes: ambra1a, shha, brd2a, raf1a, cdk10

## positive regulation of cell cycle
Genes: dmbx1a, stat3, smad3b, arl6ip1, leo1, elocb, ccdc28b, smad3a

## posterior intestine
Genes: stmn2b, zeb2a, lgr6, rbp4, lgr4, zeb2b, cdx4

## posterior lateral line
Genes: fli1, lef1, cxcl12a, prune2, snai1b

## posterior lateral line development
Genes: smad5, cxcl12a, tgfb1a, hdac3, gle1, prnpa, prune2, snai1b

## posterior lateral line ganglion
Genes: stmn2b, mmp25b, neurod1, irx4a, barx1, prune2

## posterior lateral line nerve development
Genes: cxcr4b, 192346, neurod1, gle1, prnpa, wnk1b, lbx2, cxcl12a

## posterior lateral line neuromast
Genes: smad5, cxcl12a, tgfb1a, prnpa, snai1b

## posterior lateral line neuromast deposition
Genes: fgf3, dusp6, fgf10a, prnpa, lef1

## posterior lateral line neuromast hair cell development
Genes: hdac1, smad5, tgfb1a, canx, prnpa

## posterior lateral line primordium
Genes: itchb, smad5, cxcl12a, tgfb1a, hdac3, prnpa, snai1b

## posterior neural keel
Genes: nectin1a, hoxb1b, fgf8a, fgf3, pcdh19, nectin1b, cdh7a

## posterior pronephric duct
Genes: mta3, hdac1, vangl2, emx3, slc20a1b, rfx2, slc4a2a

## pre-miRNA processing
Genes: dre-mir-216a, wnt8a, rpl5a, snx5, dgcr8

## preoptic area
Genes: myt1lb, pou3f2b, six3a, gnrh3, kcnk10a, hcrt

## presumptive blood
Genes: il7r, bmp4, sox7, ptger4a, runx1, notch1b, sox18

## presumptive endoderm
Genes: s1pr2, hdac1, mycn, bmp4, gna13b

## presumptive rhombomere 2
Genes: mycn, fgf8a, fgf3, cyp26b1, cyp26c1

## presumptive rhombomere 3
Genes: mycn, fgf8a, fgf3, cyp26b1, cyp26c1, pcdh19

## presumptive rhombomere 4
Genes: fgf8a, fgf3, cyp26b1, cyp26c1, pcdh19

## primordial germ cell
Genes: buc, fgf24, hsp90aa1.2, dnd1

## programmed cell death involved in cell development
Genes: lrh1, tp53, hsf4, ppp2r3a, dhx33

## pronephric distal early tubule
Genes: wnt8a, notch1a, epcam, mecom, cd164, wwtr1

## pronephric nephron tubule epithelial cell differentiation
Genes: wt1a, notch1a, epcam, osr1, mecom


Collection: Phenotype GeneRIF
